Term: developmental and epileptic encephalopathy
Species: Homo sapiens
Database: DISEASES (Jensen lab), knowledge channel; confidence from 1 to 5
Description: An electroclinical syndrome characterized by epileptiform activity and at least one other pathology that together contribute to cognitive and behavioral impairments including developmental delay or regression with onset anywhere from birth to adulthood.
Identifier: DOID:0112202
Parent terms: is a electroclinical syndrome
Child terms with annotated genes: congenital disorder of glycosylation type IIm (1); developmental and epileptic encephalopathy 4 (1); developmental and epileptic encephalopathy 14 (25); developmental and epileptic encephalopathy 13 (1); microcephaly, seizures, and developmental delay (1); developmental and epileptic encephalopathy 26 (1); developmental and epileptic encephalopathy 2 (1); developmental and epileptic encephalopathy 1 (1)

Genes annotated directly: confidence 5, MedlinePlus (29):
SCN2A, AIMP1, SLC12A5, ATP1A3, SMC1A, GABRB1, CDKL5, QARS1, KCNB1, SLC25A22, PLCB1, KARS1, GABRB3, WWOX, GABRA1, PIGA, KCNT1, SCN8A, STXBP1, BRAT1, ALG3, KCNQ2, ITPA, PNKP, HCN1,
TBC1D24, CHD2, SCN1A, ARX

Further genes annotated to more specific terms (1):
- SLC35A2 (solute carrier family 35 member A2)
